Organism: Danio rerio
Source: Gene Ontology annotations
Aspect: molecular function
Evidence codes: IBA biological aspect of ancestor; IEA electronic annotation; ISS sequence or structural similarity

Genes annotated directly (1):
- hars (histidyl-tRNA synthetase): enables, IEA; ISS; IBA

GO term: histidine-tRNA ligase activity
Catalysis of the reaction: ATP + L-histidine + tRNA(His) = AMP + diphosphate + L-histidyl-tRNA(His).
Identifier: GO:0004821
Synonyms: histidyl-tRNA synthetase activity
Parent terms: is a aminoacyl-tRNA ligase activity
